Disease: snowflake vitreoretinal degeneration
Species: Homo sapiens
Database: GenCC gene-disease validity submissions
Identifier: MONDO:0008663

Genes (1):
- KCNJ13 (potassium inwardly rectifying channel subfamily J member 13): strong (autosomal dominant, Labcorp Genetics (formerly Invitae)) PMID:18179896 PMID:23255580; supportive (autosomal dominant, Orphanet) PMID:18179896; definitive (autosomal dominant, G2P) PMID:15557460 PMID:18179896; strong (autosomal dominant, PanelApp Australia) PMID:18179896 PMID:21763485; 1 more
